Organism: Homo sapiens
Source: Rat Genome Database Pathway Ontology annotations
Evidence codes: EXP inferred from experiment

Genes annotated directly: EXP from SMPDB (22):
ACAT2 CYP51A1 DHCR24 EBP FDFT1 FDPS GGPS1 HMGCR HMGCS1 HSD17B7 IDI1 LIPA LSS MSMO1 MVD MVK NSDHL PMVK SC5D SOAT1 SQLE TM7SF2

Pathway: hypercholesterolemia pathway
A condition resulting from alterations in the various aspects of cholesterol metabolism or transport along with environmental or other diseases related aspects and manifesting in high levels of circulating cholesterol.
Identifier: PW:0001933
Synonyms: hypercholesterolemia disease pathway
Parent terms: is a lipid metabolism disease pathway
